Organism: Homo sapiens
Source: Harmonizome dataset GO Cellular Component Annotations 2025
Set type: cellular component
Association: gene-cellular component associations from curated gene annotations
Measurement: association by literature curation

Genes (59):
ESPN, ANGPT1, MYO1B, SLC38A4, CUBN, MYO7B, PODXL, TEK, RDX, ATP6V1B1, ICAM2, MYO1A, GRXCR2, CBLIF, MYO1H, CD44, STARD10, JAM3, TPRN, ANKS4B, CLRN1, MSN, ITGB3, SLC7A8, LRRK2,
CALML4, RAPGEF3, PROM2, AMN, PDGFA, MYO1G, ITGAV, SPEF1, SYTL1, PDPN, MYO1D, PPP1R9B, SLC6A6, TGFB1, TBC1D10A, CLIC4, WWOX, CDHR5, CDHR2, USH1C, ENPP7, FSCN1, VCAM1, MYO1F, MYO1E,
SLC7A5, HYAL2, EZR, PROM1, VIL1, MYO7A, FSCN3, NHERF1, AOC3

Gene list: microvillus
Thin cylindrical membrane-covered projections on the surface of an animal cell containing a core bundle of actin filaments. Present in especially large numbers on the absorptive surface of intestinal cells. (Gene Ontology, GO_0005902)
Link: http://amigo.geneontology.org/amigo/term/GO:0005902
